nonsyndromic aplasia cutis congenita
Homo sapiens, Rat Genome Database disease ontology annotations

A skin disease characterized by localized areas of missing skin that resemble ulcers or oopen wounds in new borns and that has material basis in heterozygous mutation in the BMS1 gene on chromosome 10q11.

Identifier: DOID:0080661
Synonyms: BMS1-RELATED CONDITION
Parent terms: is a ectodermal dysplasia
Evidence codes: IAGP association of genotype and phenotype

Genes annotated directly (1):
- BMS1 (BMS1 ribosome biogenesis factor): IAGP from ClinVar; IAGP from OMIM; IAGP from ClinVar PMID:25741868; 1 more
